Organism: Rattus norvegicus
Source: Gene Ontology annotations
Aspect: molecular function
Evidence codes: IBA biological aspect of ancestor; IDA direct assay; IEA electronic annotation; ISO sequence orthology; ISS sequence or structural similarity

Genes annotated directly (11):
- L1cam (L1 cell adhesion molecule): enables, IBA
- Sema5a (semaphorin 5A): enables, ISO
- Hspg2 (heparan sulfate proteoglycan 2): enables, IBA
- Hmcn1 (hemicentin 1): enables, IBA
- Robo1: enables, IDA PMID:9458045; IEA; IBA; ISO
- Ephb2 (Eph receptor B2): enables, IEA; ISO
- Epha7 (Eph receptor A7): enables, ISS; IEA; ISO
- Robo2: enables, IDA PMID:10102268
- Gfra3 (GDNF family receptor alpha 3): enables, ISO
- Ephb3 (Eph receptor B3): enables, IEA; ISO
- Ephb1 (Eph receptor B1): enables, IEA; ISO

GO term: axon guidance receptor activity
Combining with an extracellular messenger and transmitting the signal from one side of the membrane to the other to results in a change in cellular activity involved in axon guidance.
Identifier: GO:0008046
Synonyms: receptor activity involved in axon guidance
Parent terms: is a transmembrane signaling receptor activity
